cellular response to L-leucine
Caenorhabditis elegans, Gene Ontology annotations

Any process that results in a change in state or activity of a cell (in terms of movement, secretion, enzyme production, gene expression, etc.) as a result of a L-leucine stimulus.

Identifier: GO:0071233
Parent terms: is a response to L-leucine; is a cellular response to amino acid stimulus; is a cellular response to nitrogen compound; is a cellular response to oxygen-containing compound
Aspect: biological process
Evidence codes: IBA biological aspect of ancestor; ISS sequence or structural similarity

Genes annotated directly (2):
- mel-26 (Protein maternal effect lethal 26;Protein roadkill): involved in, ISS
- sesn-1 (Sestrin homolog): involved in, IBA
